GO term: regulation of mitochondrial translation
Species: Xenopus tropicalis
Database: Gene Ontology annotations
Description: Any process that modulates the frequency, rate or extent of the chemical reactions and pathways resulting in the formation of proteins by the translation of mRNA in a mitochondrion.
Identifier: GO:0070129
Synonyms: regulation of mitochondrial protein anabolism; regulation of mitochondrial protein biosynthesis; regulation of mitochondrial protein formation; regulation of mitochondrial protein synthesis
Parent terms: is a regulation of translation; is a regulation of mitochondrial gene expression
Regulates: regulates mitochondrial translation
Child terms with annotated genes: positive regulation of mitochondrial translation (3)
Aspect: biological process
Evidence codes: IBA biological aspect of ancestor

Genes annotated directly (2):
- lrpprc (leucine rich pentatricopeptide repeat containing): involved in, IBA
- mtg1 (mitochondrial ribosome-associated GTPase 1): involved in, IBA

Further genes annotated to more specific terms (3):
- uqcc2 (ubiquinol-cytochrome c reductase complex assembly factor 2)
- trub2 (TruB pseudouridine (psi) synthase family member 2)
- rmnd1 (required for meiotic nuclear division 1 homolog)
